Disease: hyaline body myopathy
Species: Homo sapiens
Database: Rat Genome Database disease ontology annotations
Description: A congenital myopathy characterized by accumulation of ATPase and antibody positive myosin in hyaline subsarcolemmal bodies in type I muscle fibers and a variable development of muscle weakness that has material basis in mutation in MYH7 on 14q11.2.
Identifier: DOID:0111267
Synonyms: myosin storage myopathy
Parent terms: is a congenital myopathy
Child terms with annotated genes: autosomal recessive hyaline body myopathy (1); autosomal dominant hyaline body myopathy (4)
Evidence codes: IAGP association of genotype and phenotype

Genes annotated directly (1):
- MYH7 (myosin heavy chain 7): IAGP from ClinVar; IAGP from ClinVar PMID:10563488; IAGP from ClinVar PMID:10862102; 26 more

Further genes annotated to more specific terms (3):
- MIR208B (microRNA 208b)
- LOC126861897
- MHRT (myosin heavy chain associated RNA transcript)
